Disease: B-lymphoblastic leukemia/lymphoma with t(9;22)(q34.1;q11.2)
Species: Homo sapiens
Database: Orphanet rare diseases and associated genes
Identifier: ORPHA:585909
Parent terms: is a B-lymphoblastic leukemia/lymphoma with recurrent genetic abnormality

Associated genes (7):
- CDKN2A (cyclin dependent kinase inhibitor 2A): biomarker tested, PMID:18838613
- TP53 (tumor protein p53): biomarker tested, PMID:34218582
- BCR (BCR activator of RhoGEF and GTPase): part of a fusion gene, PMID:23491079
- FLT3 (fms related receptor tyrosine kinase 3): disease-causing somatic mutation(s), PMID:16234090
- HLA-C (major histocompatibility complex, class I, C): major susceptibility factor, PMID:25163702
- IKZF1 (IKAROS family zinc finger 1): biomarker tested, PMID:19129520 PMID:23751147 PMID:19770381
- ABL1 (ABL proto-oncogene 1, non-receptor tyrosine kinase): part of a fusion gene, PMID:30561755
